Disease: B Acute Lymphoblastic Leukemia with t(9;22)(q34.1;q11.2); BCR-ABL1
Species: Homo sapiens
Database: DisGeNET, all sources
UMLS: C1709527
Class: Neoplastic Process

Score 0.1 to 0.3 (4):
ABL1 BCR MTTP IKZF1

Score below 0.1, mostly text-mined (79):
CNTNAP1, SRC, CD34, EVPL, SNAP25, HERPUD1, SCT, CD19, CDKN2A, PTEN, STAT5A, STAT5B, TP53, AKT1, ANPEP, BCL2, BCL6, CD33, CEACAM3, MTOR, JAK2, MME, CEACAM6, OPRK1, TRBV20OR9-2,
BMI1, CCND2, MS4A1, CD22, CD38, CDK2, CDK4, CDK6, CSF2, DNMT3A, ATN1, EDN1, EPHB2, EPHB4, FANCB, FLT3, FUT4, GAPDH, HSP90AA1, HSP90AB1, HTC2, IFNA1, IFNA13, IL2RA, IL6,
IL7, ISG20, LBR, NPC1, PGF, PIK3CA, PIK3CB, PIM1, PIK3CD, PIK3CG, PML, MAPK1, RARA, RASA1, RB1, ROS1, SLC2A5, TNF, WNT5A, CPQ, TNFSF13B, PRAME, LEF1, DACT1, AICDA,
MIR21, MIR217, MIR451A, CDKN2B-AS1
